Organism: Saccharomyces cerevisiae S288C
Source: Gene Ontology annotations
Aspect: molecular function
Evidence codes: IBA biological aspect of ancestor; IDA direct assay; IEA electronic annotation; IGI genetic interaction; IMP mutant phenotype

Genes annotated directly (2):
- YIA6: enables, IDA PMID:16291748; IGI with YEA6 PMID:16291748; IMP PMID:16291748; IDA PMID:32906142; 2 more
- YEA6: enables, IGI with YIA6 PMID:16291748; IMP PMID:16291748; IDA PMID:32906142; IBA; 1 more

GO term: NAD transmembrane transporter activity
Enables the transfer of NAD from one side of a membrane to the other.
Identifier: GO:0051724
Synonyms: NAD (oxidized) transporter activity; NAD (reduced) transporter activity; NAD+ transporter activity; NADH transporter activity; nicotinamide adenine dinucleotide transmembrane transporter activity; oxidized NAD transporter activity
Parent terms: is a adenine nucleotide transmembrane transporter activity
